Organism: Homo sapiens
Source: Human Phenotype Ontology gene annotations

Genes with this phenotype in their diseases (4):
- LEF1 (lymphoid enhancer binding factor 1): Ectodermal dysplasia 17 with or without limb malformations (OMIM:621224, 1/1)
- MAP3K20 (mitogen-activated protein kinase kinase kinase 20): Split-foot malformation-mesoaxial polydactyly syndrome (ORPHA:488232, frequent); split-foot malformation-mesoaxial polydactyly syndrome (OMIM:616890, 1/5)
- SALL1 (spalt like transcription factor 1): Townes-Brocks syndrome 1 (OMIM:107480, 1/8)
- SMC1A (structural maintenance of chromosomes 1A): developmental and epileptic encephalopathy, 85, with or without midline brain defects (OMIM:301044, 1/10)

Phenotype: 1-2 toe syndactyly
Syndactyly with fusion of toes one and two.
Identifier: HP:0010711
Synonyms: Webbed 1st-2nd toes; Webbed first and second toes
Parent terms: is a Toe syndactyly
